# RPS10 K562

Organism: Homo sapiens
Source: ENCODE eCLIP, as collected in the RBP Gene Set Collection v1.0
Content: genes whose RNA carries reproducible eCLIP peaks of the protein in the named cell line

Bound RNAs (21):
AAMDC, AKAP8L, CBFA2T3, CCDC40, CENPIP1, CUL4A, DHFR, DNM2, EHMT1, FUS, GCNT1, GPI, HERC2, HSP90AB1, MORF4L1, NEAT1, PAXBP1, PLEKHB2, PTTG1IP, SNRNP70, XPO1
